VirS iModulon
Mycobacterium tuberculosis H37Rv, iModulonDB, dataset modulome

Regulator: virS
Function: Transcription factor that is activated and responds to acidic environments
Category: Redox
Overlap with the known regulon: precision 88%, recall 100%
Method: independent component analysis of an RNA expression compendium
Expression variance explained: 0.63%

Member genes:
- Rv3083: FAD-containing monooxygenase MymA [Energy production and conversion]
- lipR (Rv3084): acetyl-hydrolase LipR [Lipid transport and metabolism]
- Rv3085: oxidoreductase SadH [Function unknown]
- adhD (Rv3086): alcohol dehydrogenase D [Energy production and conversion]
- Rv3087: diacyglycerol O-acyltransferase [Lipid transport and metabolism]
- tgs4 (Rv3088): diacyglycerol O-acyltransferase [Lipid transport and metabolism]
- fadD13 (Rv3089): long chain-fatty-acid--CoA ligase FadD13 [Lipid transport and metabolism]
